Organism: Homo sapiens
Source: Harmonizome dataset GO Biological Process Annotations 2023
Set type: biological process
Association: gene-biological process associations from curated gene annotations
Measurement: association by literature curation

Genes (17):
- ADAMTS12 (ADAM metallopeptidase with thrombospondin type 1 motif 12)
- CTSL (cathepsin L)
- EDEM1 (ER degradation enhancing alpha-mannosidase like protein 1)
- EDEM2 (ER degradation enhancing alpha-mannosidase like protein 2)
- FBXO17 (F-box protein 17)
- FBXO2 (F-box protein 2)
- FBXO27 (F-box protein 27)
- FBXO44 (F-box protein 44)
- FBXO6 (F-box protein 6)
- MANBA (mannosidase beta)
- MMP12 (matrix metallopeptidase 12)
- NCCRP1 (NCCRP1, F-box associated domain containing)
- NEU2 (neuraminidase 2)
- NEU4 (neuraminidase 4)
- NGLY1 (N-glycanase 1)
- OGA (O-GlcNAcase)
- STT3B (STT3 oligosaccharyltransferase complex catalytic subunit B)

Gene set: glycoprotein catabolic process
The chemical reactions and pathways resulting in the breakdown of glycoproteins, any protein that contains covalently bound glycose (i.e. monosaccharide) residues; the glycose occurs most commonly as oligosaccharide or fairly small polysaccharide but occasionally as monosaccharide. (Gene Ontology, GO_0006516)
Link: http://amigo.geneontology.org/amigo/term/GO_0006516
